# X-linked sideroblastic anemia with ataxia

Organism: Homo sapiens
Source: Rat Genome Database disease ontology annotations
Evidence codes: EXP inferred from experiment; IAGP association of genotype and phenotype

A sideroblastic anemia that is characterized by decreased production of hemoglobin and ataxia and has material basis in the mutation in the ABCB7 gene.

Genes annotated directly (1):
- ABCB7 (ATP binding cassette subfamily B member 7): EXP from CTD PMID:21326867; IAGP from ClinVar; IAGP from OMIM; 7 more | susceptibility, IAGP PMID:10196363

Identifier: DOID:0050554
Synonyms: ABCB7-RELATED CONDITION; Anemia, sideroblastic, spinocerebellar ataxia; ASAT; Pagon Bird Detter syndrome; SCAX6; sex-linked hypochromic sideroblastic anemia
Parent terms: is a X-linked recessive disease; is a sideroblastic anemia; is a Spinocerebellar Ataxias
